Organism: Rattus norvegicus
Source: Gene Ontology annotations
Aspect: biological process
Evidence codes: IBA biological aspect of ancestor; IEA electronic annotation; ISO sequence orthology; ISS sequence or structural similarity

Genes annotated directly (12):
- Elob (elongin B): involved in, IBA; ISO
- Fem1b (fem-1 homolog B): involved in, ISS; IEA; ISO
- Appbp2 (amyloid beta precursor protein binding protein 2): involved in, ISS; IEA; ISO
- Dcaf12 (DDB1 and CUL4 associated factor 12): involved in, IEA; ISO
- Klhdc2 (kelch domain containing 2): involved in, ISS; IEA; ISO
- Fem1a (fem-1 homolog A): involved in, ISS; ISO
- Klhdc1 (kelch domain containing 1): involved in, IEA; ISO
- LOC134480734 (elongin-B-like): involved in, IBA
- Fem1c (fem-1 homolog C): involved in, IEA; ISO
- ENSRNOG00000066836: involved in, IBA
- Elobl9 (elongin B like 9): involved in, IBA
- Klhdc10 (kelch domain containing 10): involved in, ISS; ISO

Genes annotated directly: involved in, ISO (6):
Eloc, Cul4a, Rbx1, Klhdc3, Cul2, Trpc4ap

GO term: ubiquitin-dependent protein catabolic process via the C-end degron rule pathway
The chemical reactions and pathways resulting in the breakdown of a protein or peptide covalently tagged with ubiquitin, via the DesCEND (destruction via C-end degron) pathway. In the DesCEND pathway, C-terminal residues (C-end degrons) in substrates are recognized by Cul2-RING and Cul4-RING E3 ligases, whereupon the substrates are linked to ubiquitin and then delivered to the proteasome for degradation. C-end degrons can be present in full-length proteins, truncated proteins or proteolytically cleaved forms.
Identifier: GO:0140627
Synonyms: DesCEND
Parent terms: is a proteasome-mediated ubiquitin-dependent protein catabolic process
